Organism: Canis lupus familiaris
Source: Gene Ontology annotations
Aspect: biological process
Evidence codes: IBA biological aspect of ancestor; IEA electronic annotation

Genes annotated directly (5):
- GJB4 (gap junction protein beta 4): involved in, IEA
- GJA3 (gap junction protein alpha 3): involved in, IEA
- GJB2 (gap junction protein beta 2): involved in, IBA; IEA
- GJA8 (gap junction protein alpha 8): involved in, IBA; IEA
- GJB6 (gap junction protein beta 6): involved in, IBA; IEA

GO term: gap junction-mediated intercellular transport
The movement of substances between cells via gap junctions. A gap junction is a fine cytoplasmic channel, found in animal cells, that connects the cytoplasm of one cell to that of an adjacent cell, allowing ions and other molecules to pass freely between the two cells.
Identifier: GO:1990349
Parent terms: is a intercellular transport
